GPI anchor biosynthetic process
Homo sapiens, Harmonizome dataset GO Biological Process Annotations 2023

The chemical reactions and pathways resulting in the formation of a glycosylphosphatidylinositol (GPI) anchor that attaches some membrane proteins to the lipid bilayer of the cell membrane. The phosphatidylinositol group is linked via the C-6 hydroxyl residue of inositol to a carbohydrate chain which is itself linked to the protein via an ethanolamine phosphate group, its amino group forming an amide linkage with the C-terminal carboxyl of the protein. Some GPI anchors have variants on this canonical linkage. (Gene Ontology, GO_0006506)

Link: http://amigo.geneontology.org/amigo/term/GO_0006506
Set type: biological process
Association: gene-biological process associations from curated gene annotations
Measurement: association by literature curation

Genes (31):
CWH43 DPM1 DPM2 DPM3 GPAA1 MPPE1 PGAP1 PGAP2 PGAP3 PGAP4 PGF PIGA PIGB PIGC PIGG PIGH PIGK PIGL PIGM PIGN PIGO PIGP PIGQ PIGS PIGT
PIGV PIGW PIGY PIGZ SLC30A5 TP53INP2
